Organism: Homo sapiens
Source: Enrichr library Rare Diseases GeneRIF Gene Lists
Set type: genes associated with a disease
Resource: https://www.ncbi.nlm.nih.gov/gene/about-generif

Genes (36):
AAAS ACD ATP2A2 CALR CASP3 CASQ1 CRLF1 CYP11B1 FTH1 GDNF GMPPA GUCY1A1 HLA-DQB1 IL10 IL23R IL33 KIT LACRT LTA NDC1 NNT NOS1 NOS2 NOS3 PLN
POLG PTPN22 RET SOX10 STAR TNF TP53 TRAPPC11 VIP VIPR1 XRCC1

Gene set: Achalasia
